KG-1
Homo sapiens, Harmonizome dataset COSMIC Cell Line Gene CNV Profiles

A immortal human bone marrow-derived cell line cell that has the characteristics: Human acute myeloid leukemia. The variant subline (RCB1928 KG-1a) CD3-,CD13+,CD14-,CD15+,CD19-,CD33+ (Cell Line Ontology, CLO_0051560)

Set type: cell line
Association: gene-cell line associations by copy number variation of gene across cell lines
Measurement: copy number variation by microarray

High copy number (73):
- MIR599 (microRNA 599)
- MIR875 (microRNA 875)
- PI15 (peptidase inhibitor 15)
- MIR5681B (microRNA 5681b)
- HNF4G (hepatocyte nuclear factor 4 gamma)
- GDAP1 (ganglioside induced differentiation associated protein 1)
- MIR2052 (microRNA 2052)
- FLJ39080
- ZFHX4-AS1 (ZFHX4 antisense RNA 1)
- PEX2 (peroxisomal biogenesis factor 2)
- JPH1 (junctophilin 1)
- ZFHX4 (zinc finger homeobox 4)
- MIR5681A (microRNA 5681a)
- DCAF4L2 (DDB1 and CUL4 associated factor 4 like 2)
- VPS13B (vacuolar protein sorting 13 homolog B)
- PKIA (cAMP-dependent protein kinase inhibitor alpha)
- IL7 (interleukin 7)
- CNBD1 (cyclic nucleotide binding domain containing 1)
- ZC2HC1A (zinc finger C2HC-type containing 1A)
- LOC101241902
- SYBU (syntabulin)
- ENY2 (ENY2 transcription and export complex 2 subunit)
- RSPO2 (R-spondin 2)
- RIMS2 (regulating synaptic membrane exocytosis 2)
- EIF3E (eukaryotic translation initiation factor 3 subunit E)
- NUDCD1 (NudC domain containing 1)
- TRHR (thyrotropin releasing hormone receptor)
- EMC2 (ER membrane protein complex subunit 2)
- PKHD1L1 (PKHD1 like 1)
- EBAG9 (estrogen receptor binding site associated antigen 9)
- TMEM74 (transmembrane protein 74)
- KCNV1 (potassium voltage-gated channel modifier subfamily V member 1)
- ANGPT1 (angiopoietin 1)
- ZFPM2 (zinc finger protein, FOG family member 2)
- ABRA (actin binding Rho activating protein)
- OXR1 (oxidation resistance 1)
- MTBP (MDM2 binding protein)
- HAS2-AS1 (HAS2 antisense RNA 1)
- HAS2 (hyaluronan synthase 2)
- SNTB1 (syntrophin beta 1)
- MRPL13 (mitochondrial ribosomal protein L13)
- COL14A1 (collagen type XIV alpha 1 chain)
- PXDNL (peroxidasin like)
- ZMAT4 (zinc finger matrin-type 4)
- KCNU1 (potassium calcium-activated channel subfamily U member 1)
- SNTG1 (syntrophin gamma 1)
- LSM1 (LSM1 homolog, mRNA degradation associated)
- STAR (steroidogenic acute regulatory protein)
- CRISPLD1 (cysteine rich secretory protein LCCL domain containing 1)
- BAG4 (BAG cochaperone 4)
- FGFR1 (fibroblast growth factor receptor 1)
- PLPP5 (phospholipid phosphatase 5)
- ASH2L (ASH2 like, histone lysine methyltransferase complex subunit)
- LRRCC1 (leucine rich repeat and coiled-coil centrosomal protein 1)
- EIF4EBP1 (eukaryotic translation initiation factor 4E binding protein 1)
- MMP16 (matrix metallopeptidase 16)
- LETM2 (leucine zipper and EF-hand containing transmembrane protein 2)
- NSD3 (nuclear receptor binding SET domain protein 3)
- ADRB3 (adrenoceptor beta 3)
- RAB11FIP1 (RAB11 family interacting protein 1)
- PLPBP (pyridoxal phosphate binding protein)
- BRF2 (BRF2 general transcription factor IIIB subunit)
- ERLIN2 (ER lipid raft associated 2)
- ADGRA2 (adhesion G protein-coupled receptor A2)
- LOC728024
- ZNF703 (zinc finger protein 703)
- DDHD2 (DDHD domain containing 2)
- RALYL (RALY RNA binding protein like)
- GOT1L1 (glutamic-oxaloacetic transaminase 1 like 1)
- MIR2053 (microRNA 2053)
- CSMD3 (CUB and Sushi multiple domains 3)
- TRPS1 (transcriptional repressor GATA binding 1)
- SNORD112 (small nucleolar RNA, C/D box 112)

Low copy number (1):
- KLHL7-DT (KLHL7 divergent transcript)
